# PMC5172609-pone.0168404.s008.xls-Up regulated-Unnamed 8

Organism: Homo sapiens
Source: Enrichr library Rummagene signatures
Set type: gene sets mined from supplementary tables of open-access papers
Resource: https://rummagene.com/

Labelled up (26):
- ADH1A (alcohol dehydrogenase 1A (class I), alpha polypeptide)
- ADH1B (alcohol dehydrogenase 1B (class I), beta polypeptide)
- ADH1C (alcohol dehydrogenase 1C (class I), gamma polypeptide)
- AMPH (amphiphysin)
- CACNA1G (calcium voltage-gated channel subunit alpha1 G)
- CITED1 (Cbp/p300 interacting transactivator with ED-rich tail 1)
- COL14A1 (collagen type XIV alpha 1 chain)
- COL5A2 (collagen type V alpha 2 chain)
- DRD3 (dopamine receptor D3)
- DST (dystonin)
- DTYMK (deoxythymidylate kinase)
- HBE1 (hemoglobin subunit epsilon 1)
- IL15 (interleukin 15)
- KCNN1 (potassium calcium-activated channel subfamily N member 1)
- LPL (lipoprotein lipase)
- LRRC32 (leucine rich repeat containing 32)
- ME1 (malic enzyme 1)
- MOBP (myelin associated oligodendrocyte basic protein)
- NAV3 (neuron navigator 3)
- OR2B6 (olfactory receptor family 2 subfamily B member 6)
- OVOL1 (ovo like transcriptional repressor 1)
- PCYT1B (phosphate cytidylyltransferase 1B, choline)
- PLK1 (polo like kinase 1)
- PTPRK (protein tyrosine phosphatase receptor type K)
- SERPINE2 (serpin family E member 2)
- SOX21 (SRY-box transcription factor 21)

Study: PMC5172609
